# oligodendroglioma cell

Organism: Mus musculus
Source: TISSUES (Jensen lab), knowledge channel; confidence from 1 to 5
Aspect: BrendaTissueOBO

A rare, slow-growing tumor cell that begins in the oligodendrocytes (brain cells that provide support and nourishment for nerve cells).

Genes annotated directly (1):
- Zbtb20 (zinc finger and BTB domain containing 20): confidence 4, UniProtKB-RC

Identifier: BTO:0000963
